RNA polymerase core enzyme binding
Schizosaccharomyces pombe, Gene Ontology annotations

Binding to an RNA polymerase core enzyme, containing a specific subunit composition defined as the core enzyme.

Identifier: GO:0043175
Parent terms: is a RNA polymerase binding
Child terms with annotated genes: RNA polymerase II complex binding (14); RNA polymerase III core binding (1)
Aspect: molecular function
Evidence codes: IEA electronic annotation

Genes annotated directly (1):
- rtr1 (RNA polymerase II CTD phosphatase Rtr1): enables, IEA

Further genes annotated to more specific terms (15):
- cdc73 (Cdc73 family RNA polymerase II accessory factor)
- ceg1 (mRNA guanylyltransferase Ceg1)
- leo1 (RNA polymerase II-associated Paf1 complex protein Leo1)
- maf1 (RNA polymerase III-inhibiting protein Maf1)
- paf1 (RNA polymerase II-associated Paf1 complex protein)
- pcf11 (cleavage and polyadenylation specificity factor)
- pct1 (RNA 5'-triphosphatase)
- prf1 (RNA polymerase II-associated Paf1 complex protein)
- rhn1 (RNA polymerase II transcription termination factor)
- seb1 (poly(A)site selection protein Seb1)
- SPOM_SPAC1B3.02C (Elf1 family transcription elongation factor)
- spt4 (DSIF transcription elongation factor complex subunit Spt4)
- tfa2 (transcription factor TFIIE subunit Tfa2)
- tfg1 (transcription factor TFIIF complex alpha subunit Tfg1)
- tpr1 (RNA polymerase II-associated Paf1 complex subunit Tpr1)
